Organism: Homo sapiens
Source: DisGeNET, all sources
Class: Congenital Abnormality

Score 0.1 to 0.3 (20):
FGFR2 FLI1 MEOX1 ROR2 TBX3 MKKS GDF3 WASHC5 GRIP1 PIGN CCDC22 DYNC2I1 WDR35 IFT80 NXN DYNC2H1 FRAS1 DYNC2I2 FREM2 GDF6

Disease: Ectopic anus
UMLS: C0266231
